Phenotype: resistance to chemicals: increased (1,1'-azobis(N,N-dimethylformamide))
Species: Candida albicans SC5314
Database: Candida Genome Database phenotype annotations
Parent terms: is a resistance to chemicals: increased

Genes whose perturbation gives this phenotype (1):
- CAP1 (DNA-binding transcription factor): activation, aneuploid, classical genetics PMID:9922230
